Organism: Bos taurus
Source: Gene Ontology annotations
Aspect: biological process
Further genes annotated only to more specific terms: 513
Evidence codes: IEA electronic annotation

Genes annotated directly (3):
- ADCY8 (adenylate cyclase 8): involved in, IEA
- C1QTNF3 (C1q and TNF related 3): involved in, IEA
- G6PC1 (glucose-6-phosphatase catalytic subunit 1): involved in, IEA

GO term: chemical homeostasis
Any biological process involved in the maintenance of an internal steady state of a chemical.
Identifier: GO:0048878
Parent terms: is a homeostatic process
Child terms with annotated genes: carbohydrate homeostasis (82); monoatomic ion homeostasis (316); intracellular chemical homeostasis (342); lipid homeostasis (98); inorganic ion homeostasis (264); multicellular organismal-level chemical homeostasis (32)
